microRNA set: acrosomal membrane (GO:0002080)
Species: Rattus norvegicus
Database: miEAA, GO Annotations indirect mature

microRNAs (3):
- rno-miR-29b-3p
- rno-miR-29a-3p
- rno-miR-29c-3p
